Organism: Mus musculus
Source: miEAA, miRBase Seed family mature

microRNAs (1):
- mmu-miR-1306-3p

microRNA set: CGUUGGC
